Relations of Homo sapiens NEDD4 in MSigDB transcription factor motif sets, through Pathway Commons

NEDD4 has its expression controlled by ATP12A; CEBPD; CEBPG; ELF1; ETS1; ETS2; FOXA2; FOXC1; FOXD1; FOXF2; FOXI1; FOXJ1; FOXL1; FOXO1; FOXO3; FOXO4; FOXQ1; GATA1; IL10; IRF1; LEF1; MECOM; MEF2A; MEIS1; NF1.
NEDD4 has its expression controlled by NHLH1; NR3C1; PAX2; PAX4; PGR; POU2F1; REPIN1; STAT4; TEAD1; TEF; TGIF1.